Organism: Homo sapiens
Source: Harmonizome dataset HMDB Metabolites of Enzymes
Set type: metabolite
Association: protein-metabolite associations by manual literature curation
Measurement: association by literature curation

Genes (34):
- MOGAT3 (monoacylglycerol O-acyltransferase 3)
- PNPLA4 (patatin like domain 4, phospholipase and triacylglycerol lipase)
- CPT1B (carnitine palmitoyltransferase 1B)
- APOA1 (apolipoprotein A1)
- MTTP (microsomal triglyceride transfer protein)
- APOA4 (apolipoprotein A4)
- CPT1A (carnitine palmitoyltransferase 1A)
- MOGAT1 (monoacylglycerol O-acyltransferase 1)
- LIPC (lipase C, hepatic type)
- LIPA (lipase A, lysosomal acid type)
- APOB (apolipoprotein B)
- APOA5 (apolipoprotein A5)
- P4HB (prolyl 4-hydroxylase subunit beta)
- APOC3 (apolipoprotein C3)
- DGAT1 (diacylglycerol O-acyltransferase 1)
- CPT2 (carnitine palmitoyltransferase 2)
- SLC27A1 (solute carrier family 27 member 1)
- PNLIPRP1 (pancreatic lipase related protein 1)
- CETP (cholesteryl ester transfer protein)
- CES1 (carboxylesterase 1)
- CEL (carboxyl ester lipase)
- PNPLA3 (patatin like domain 3, 1-acylglycerol-3-phosphate O-acyltransferase)
- MOGAT2 (monoacylglycerol O-acyltransferase 2)
- LIPE (lipase E, hormone sensitive type)
- APOE (apolipoprotein E)
- PLB1 (phospholipase B1)
- LPL (lipoprotein lipase)
- LIPG (lipase G, endothelial type)
- MGLL (monoglyceride lipase)
- PNLIPRP2 (pancreatic lipase related protein 2 (gene/pseudogene))
- PNLIP (pancreatic lipase)
- CD36 (CD36 molecule (CD36 blood group))
- DGAT2 (diacylglycerol O-acyltransferase 2)
- LIPF (lipase F, gastric type)

Set: TG(18:1(11Z)/15:0/20:5(5Z,8Z,11Z,14Z,17Z))
Link: http://www.hmdb.ca/metabolites/HMDB49110
